# interleukin-16 receptor activity

Organism: Bos taurus
Source: Gene Ontology annotations
Aspect: molecular function
Evidence codes: IEA electronic annotation

Combining with interleukin-16 and transmitting the signal from one side of the membrane to the other to initiate a change in cell activity.

Genes annotated directly (1):
- CD4 (CD4 molecule): enables, IEA

Identifier: GO:0042012
Synonyms: IL-16 receptor activity; IL-16R
Parent terms: is a cytokine receptor activity
